Pathway: nicotinamide riboside salvage pathway I
Species: Saccharomyces cerevisiae
Database: YeastCyc, ConsensusPathDB

Genes (3):
NMA1, NMA2, NRK1
